# Seminoma

Organism: Homo sapiens
Source: Harmonizome dataset HuGE Navigator Gene-Phenotype Associations
Set type: phenotype
Association: gene-phenotype associations by automated GWAS curation
Measurement: genetic association by text-mining

A germinoma that has_material_basis_in cells that make sperm and eggs. (Human Disease Ontology, DOID_4440)

Genes (31):
AR, ATF7IP, BAK1, COMT, CYP19A1, CYP1A1, CYP1A2, CYP1B1, CYP3A5, CYP3A7, DICER1, DMRT1, ESR1, ESR2, FSHR, GPER1, HLA-DQA1, HLA-DQB1, HLA-DRB1, HSD17B1, HSD17B4, IFNGR2, IL10, KITLG, LTA,
SPRY4, SULT1A1, SULT1E1, TERT, TGFB1, TNF
